Organism: Homo sapiens
Source: Harmonizome dataset HMDB Metabolites of Enzymes
Set type: metabolite
Association: protein-metabolite associations by manual literature curation
Measurement: association by literature curation

Genes (34):
CPT1A PNLIP PNPLA4 CD36 P4HB CEL CETP APOB LIPE MGLL APOA4 DGAT2 CPT1B PLB1 LIPG LPL APOE SLC27A1 PNPLA3 APOC3 MOGAT2 CES1 DGAT1 LIPF APOA1
LIPC APOA5 MOGAT3 MOGAT1 PNLIPRP2 MTTP LIPA CPT2 PNLIPRP1

Gene list: TG(18:1(11Z)/22:6(4Z,7Z,10Z,13Z,16Z,19Z)/20:1(11Z))
Link: http://www.hmdb.ca/metabolites/HMDB49662
